Gene set: uncoupled
Species: Homo sapiens
Database: Harmonizome dataset GeneRIF Biological Term Annotations
Set type: biological term
Association: gene-biological term associations from literature-supported statements describing functions of genes
Measurement: association by literature curation

Genes (50):
- ACTR2 (actin related protein 2)
- ACTR3 (actin related protein 3)
- AGTR1 (angiotensin II receptor type 1)
- APP (amyloid beta precursor protein)
- AR (androgen receptor)
- BCL2L1 (BCL2 like 1)
- CCNE1 (cyclin E1)
- CDKN1A (cyclin dependent kinase inhibitor 1A)
- CDKN2A (cyclin dependent kinase inhibitor 2A)
- CHEK1 (checkpoint kinase 1)
- CLCN4 (Cl-/H+ antiporter 4)
- CLCN5 (Cl-/H+ antiporter 5)
- EIF4EBP1 (eukaryotic translation initiation factor 4E binding protein 1)
- EREG (epiregulin)
- GNA12 (G protein subunit alpha 12)
- HES1 (hes family bHLH transcription factor 1)
- HPD (4-hydroxyphenylpyruvate dioxygenase)
- IL7 (interleukin 7)
- INS (insulin)
- ITPKB (inositol-trisphosphate 3-kinase B)
- LAMC2 (laminin subunit gamma 2)
- LCK (LCK proto-oncogene, Src family tyrosine kinase)
- MAP2K1 (mitogen-activated protein kinase kinase 1)
- MAPK8 (mitogen-activated protein kinase 8)
- MET (MET proto-oncogene, receptor tyrosine kinase)
- MSH2 (mutS homolog 2)
- MYC (MYC proto-oncogene, bHLH transcription factor)
- NFKB1 (nuclear factor kappa B subunit 1)
- NOS3 (nitric oxide synthase 3)
- PER1 (period circadian regulator 1)
- PLXNB1 (plexin B1)
- PNPLA3 (patatin like domain 3, 1-acylglycerol-3-phosphate O-acyltransferase)
- POLH (DNA polymerase eta)
- PRKD1 (protein kinase D1)
- PRKN (parkin RBR E3 ubiquitin protein ligase)
- PTBP1 (polypyrimidine tract binding protein 1)
- RYR1 (ryanodine receptor 1)
- SLC1A1 (solute carrier family 1 member 1)
- SLC6A4 (solute carrier family 6 member 4)
- SNW1 (SNW domain containing 1)
- SOD2 (superoxide dismutase 2)
- STOML2 (stomatin like 2)
- TICAM1 (TIR domain containing adaptor molecule 1)
- TIMP2 (TIMP metallopeptidase inhibitor 2)
- TOP2A (DNA topoisomerase II alpha)
- TP53 (tumor protein p53)
- TP53I3 (tumor protein p53 inducible protein 3)
- WAS (WASP actin nucleation promoting factor)
- XIAP (X-linked inhibitor of apoptosis)
- YIPF5 (Yip1 domain family member 5)
